# temporal lobe epilepsy

Organism: Xenopus tropicalis
Source: Alliance of Genome Resources disease annotations
Evidence codes: IEA electronic annotation

A focal epilepsy that is characterized by recurrent, unprovoked focal seizures that originate in the temporal lobe of the brain and last about one or two minutes.

Associated genes (76):
- actb (actin, beta): marker via orthology, IEA based on Actb (Rno)
- add1 (adducin 1): marker via orthology, IEA based on Add1 (Rno)
- adk (adenosine kinase): marker via orthology, IEA based on ADK (Hsa), Adk (Rno)
- agt (angiotensinogen): marker via orthology, IEA based on Agt (Rno)
- ak2 (adenylate kinase 2): marker via orthology, IEA based on Ak2 (Rno)
- aqp4 (aquaporin 4): implicated via orthology, IEA based on AQP4 (Hsa)
- avp (arginine vasopressin): implicated via orthology, IEA based on Avp (Rno)
- cabp1 (calcium binding protein 1): marker via orthology, IEA based on Cabp1 (Rno)
- cacna1a (calcium channel, voltage-dependent, P/Q type, alpha 1A subunit): marker via orthology, IEA based on Cacna1a (Rno)
- casp2 (caspase 2): marker via orthology, IEA based on CASP2 (Hsa)
- cdc42 (cell division cycle 42): marker via orthology, IEA based on Cdc42 (Rno)
- crh (corticotropin releasing hormone): marker via orthology, IEA based on Crh (Rno)
- crh.2 (corticotropin releasing hormone gene 2): marker via orthology, IEA based on Crh (Rno)
- crhbp (corticotropin releasing hormone binding protein): marker via orthology, IEA based on Crhbp (Rno)
- cxcr4 (C-X-C motif chemokine receptor 4): implicated via orthology, IEA based on Cxcr4 (Rno)
- cyfip1 (cytoplasmic FMR1 interacting protein 1): marker via orthology, IEA based on CYFIP1 (Hsa), Cyfip1 (Rno)
- dbn1 (drebrin 1): marker via orthology, IEA based on Dbn1 (Rno)
- dcx (doublecortin): marker via orthology, IEA based on DCX (Hsa)
- dlg4 (discs, large homolog 4): marker via orthology, IEA based on Dlg4 (Rno)
- dtnbp1 (dystrobrevin binding protein 1): marker via orthology, IEA based on DTNBP1 (Hsa), Dtnbp1 (Rno)
- fos (FBJ murine osteosarcoma viral oncogene homolog): marker via orthology, IEA based on Fos (Rno)
- foxo3 (forkhead box O3): marker via orthology, IEA based on FOXO3 (Hsa)
- fyn (FYN proto-oncogene, Src family tyrosine kinase): marker via orthology, IEA based on Fyn (Rno)
- gdnf (glial cell derived neurotrophic factor): implicated via orthology, IEA based on Gdnf (Rno)
- glud1 (glutamate dehydrogenase 1): marker via orthology, IEA based on Glud1 (Rno)
- grik5 (glutamate receptor, ionotropic, kainate 5): marker via orthology, IEA based on GRIK5 (Hsa), Grik5 (Rno)
- grin2b (glutamate receptor, ionotropic, N-methyl D-aspartate 2B): marker via orthology, IEA based on GRIN2B (Hsa)
- grm1 (glutamate receptor, metabotropic 1): marker via orthology, IEA based on Grm1 (Rno)
- hcn1 (hyperpolarization activated cyclic nucleotide gated potassium channel 1): marker via orthology, IEA based on HCN1 (Hsa), Hcn1 (Rno)
- hdac2 (histone deacetylase 2): marker via orthology, IEA based on HDAC2 (Hsa)
- homer1 (homer scaffold protein 1): implicated via orthology, IEA based on Homer1 (Rno)
- homer2 (homer scaffold protein 2): marker via orthology, IEA based on Homer2 (Rno)
- kcna1 (potassium channel, voltage gated shaker related subfamily A, member 1): implicated via orthology, IEA based on Kcna1 (Mmu)
- kcnab1 (potassium channel, voltage gated subfamily A regulatory beta subunit 1): implicated via orthology, IEA based on KCNAB1 (Hsa)
- kcnn4 (potassium channel, calcium activated intermediate/small conductance subfamily N alpha, member 4): implicated via orthology, IEA based on Kcnn4 (Rno)
- LOC100487834 (aquaporin-4): implicated via orthology, IEA based on AQP4 (Hsa)
- LOC100490728 (major histocompatibility complex class I-related gene protein-like): marker via orthology, IEA based on AZGP1 (Hsa)
- map2 (microtubule associated protein 2): marker via orthology, IEA based on Map2 (Rno)
- mapt (microtubule associated protein tau): implicated via orthology, IEA based on MAPT (Hsa)
- mbp (myelin basic protein): marker via orthology, IEA based on Mbp (Rno)
- mhc1-uaa (major histocompatibility complex, class I, UA alpha chain): marker via orthology, IEA based on AZGP1 (Hsa)
- mhc1-uba1.2 (major histocompatibility complex, class 1, UB alpha chain, subfamily 1, member 2): marker via orthology, IEA based on AZGP1 (Hsa)
- mhc1-uba12 (major histocompatibility complex, class 1, UB alpha chain, subfamily 12): marker via orthology, IEA based on AZGP1 (Hsa)
- mhc1-uba13 (major histocompatibility complex, class 1, UB alpha chain, subfamily 13, member 1): marker via orthology, IEA based on AZGP1 (Hsa)
- mhc1-uba13.3 (major histocompatibility complex, class 1, UB alpha chain, subfamily 13, member 3): marker via orthology, IEA based on AZGP1 (Hsa)
- mhc1-uba13.4 (major histocompatibility complex, class 1, UB alpha chain, subfamily 13, member 4): marker via orthology, IEA based on AZGP1 (Hsa)
- mhc1-uba16 (major histocompatibility complex, class 1, UB alpha chain, subfamily 16, member 1): marker via orthology, IEA based on AZGP1 (Hsa)
- mhc1-uba16.2 (major histocompatibility complex, class 1, UB alpha chain, subfamily 16 member 2): marker via orthology, IEA based on AZGP1 (Hsa)
- mhc1-uba16.3 (major histocompatibility complex, class 1, UB alpha chain, subfamily 16, member 3): marker via orthology, IEA based on AZGP1 (Hsa)
- mhc1-uba2.2 (major histocompatibility complex, class 1, UB alpha chain, subfamily 2, member 2): marker via orthology, IEA based on AZGP1 (Hsa)
- mhc1-uba4 (major histocompatibility complex, class 1, UB alpha chain, subfamily 4): marker via orthology, IEA based on AZGP1 (Hsa)
- mhc1-uba5 (major histocompatibility complex, class 1, UB alpha chain, subfamily 5): marker via orthology, IEA based on AZGP1 (Hsa)
- mhc1-uba6 (major histocompatibility complex, class 1, UB alpha chain, subfamily 6, member 1): marker via orthology, IEA based on AZGP1 (Hsa)
- mhc1-uba7.6 (major histocompatibility complex, class 1, UB alpha chain, subfamily 7, member 6): marker via orthology, IEA based on AZGP1 (Hsa)
- mhc1-uca (major histocompatibility complex, class 1, UC alpha chain): marker via orthology, IEA based on AZGP1 (Hsa)
- mhc1-uda (major histocompatibility complex, class 1, UD alpha chain): marker via orthology, IEA based on AZGP1 (Hsa)
- mmp9.2 (matrix metallopeptidase 9 gene 2): marker via orthology, IEA based on MMP9 (Hsa)
- mtor (mechanistic target of rapamycin kinase): implicated via orthology, IEA based on Mtor (Rno)
- napa (NSF attachment protein alpha): marker via orthology, IEA based on NAPA (Hsa)
- nos1 (nitric oxide synthase 1): marker via orthology, IEA based on Nos1 (Rno)
- npy (neuropeptide Y): implicated via orthology, IEA based on NPY (Hsa)
- npy2r (neuropeptide Y receptor Y2): marker via orthology, IEA based on NPY2R (Hsa)
- nsf (N-ethylmaleimide sensitive factor): marker via orthology, IEA based on Nsf (Rno)
- ntrk2 (neurotrophic receptor tyrosine kinase 2): marker via orthology, IEA based on Ntrk2 (Rno)
- pdyn (prodynorphin): implicated via orthology, IEA based on PDYN (Hsa)
- prickle1 (prickle planar cell polarity protein 1): implicated via orthology, IEA based on Prickle1 (Rno)
- ptprz1 (protein tyrosine phosphatase, receptor type Z1): marker via orthology, IEA based on Ptprz1 (Rno)
- rasgrf1 (Ras protein specific guanine nucleotide releasing factor 1): marker via orthology, IEA based on RASGRF1 (Hsa)
- reln (reelin): marker via orthology, IEA based on RELN (Hsa)
- rgma (repulsive guidance molecule BMP co-receptor a): marker via orthology, IEA based on Rgma (Rno)
- shh (sonic hedgehog): marker via orthology, IEA based on SHH (Hsa), Shh (Rno)
- slc32a1 (solute carrier family 32 member 1): implicated via orthology, IEA based on Slc32a1 (Mmu)
- slc6a1 (solute carrier family 6 (neurotransmitter transporter), member 1): marker via orthology, IEA based on SLC6A1 (Hsa), Slc6a1 (Rno)
- vdac2 (voltage-dependent anion channel 2): marker via orthology, IEA based on Vdac2 (Rno)
- ywhaq (tyrosine 3-monooxygenase/tryptophan 5-monooxygenase activation protein theta): marker via orthology, IEA based on YWHAQ (Hsa)
- ywhaz (tyrosine 3-monooxygenase/tryptophan 5-monooxygenase activation protein zeta): marker via orthology, IEA based on YWHAZ (Hsa)

Further genes annotated to more specific terms (3):
- lgi1 (leucine-rich, glioma inactivated 1)
- cpa6 (carboxypeptidase A6)
- gal.2 (galanin prepropeptide, gene 2)

Identifier: DOID:3328
Synonyms: childhood benign psychomotor epilepsy; familial temporal epilepsy; familial temporal lobe epilepsy; lateral temporal epilepsy; temporal lobe epilepsies; TLE
Parent terms: is a focal epilepsy
Child terms with annotated genes: familial temporal lobe epilepsy 1 (1); familial temporal lobe epilepsy 7 (1); familial temporal lobe epilepsy 5 (1); familial temporal lobe epilepsy 8 (1)
